Disease: Candidiasis of vagina
Species: Homo sapiens
Database: DisGeNET, all sources
UMLS: C0006852
Class: Disease or Syndrome

Score 0.3 or more (1):
LTF

Score below 0.1, mostly text-mined (19):
APCS, ELK3, IDO1, SH2D1A, PSAP, SLC5A2, NR4A3, SOCS2, IL22, LRRCC1, ERVK-7, ERVK-8, ERVK-10, ERVK-9, ERVK-21, ERVK-18, ERVK-25, ERVK-24, ERVK-19
